microRNA set: EAF2
Species: Homo sapiens
Database: miEAA, miRTarBase mature

microRNAs (3):
- hsa-miR-192-5p
- hsa-miR-215-5p
- hsa-miR-26b-5p
